Deformity of lower limb
Homo sapiens, DisGeNET, all sources

UMLS: C1096086
Class: Anatomical Abnormality

Score 0.1 to 0.3 (10):
- MMP9 (matrix metallopeptidase 9)
- MMP13 (matrix metallopeptidase 13)
- PTCH1 (patched 1)
- RPS6KA3 (ribosomal protein S6 kinase A3)
- FGF23 (fibroblast growth factor 23)
- TRIP11 (thyroid hormone receptor interactor 11)
- SF3B4 (splicing factor 3b subunit 4)
- GLMN (glomulin)
- ERGIC1 (endoplasmic reticulum-golgi intermediate compartment 1)
- SMOC1 (SPARC related modular calcium binding 1)

Score below 0.1, mostly text-mined (1):
- COL9A1 (collagen type IX alpha 1 chain)
